Organism: Homo sapiens
Source: Enrichr library DisGeNET
Set type: genes associated with a disease
Resource: https://www.disgenet.org

Genes (14):
TMEM127, SDHD, SDHC, SDHA, FH, RET, MAX, MDH2, VHL, NR4A2, IFNA2, SDHAF2, SDHB, KIF1B

Gene set: Pulsatile Tinnitus
